Disease: sclerocornea
Species: Homo sapiens
Database: Rat Genome Database disease ontology annotations
Description: A corneal disease in which the cornea blends with sclera, resulting in clouding of the cornea.
Identifier: DOID:0060252
Synonyms: isolated congenital sclerocornea
Parent terms: is a corneal disease
Child terms with annotated genes: anterior segment dysgenesis (33)
Evidence codes: ISS sequence or structural similarity

Genes annotated directly (1):
- RAD54L (RAD54 like): ISS from MouseDO

Further genes annotated to more specific terms (33):
FOXC1, BCOR, PITX3, PTCH1, DAB1, CAPRIN2, FAT1, CYP1B1, PRPF8, FOXE3, ITPR1, ARHGAP35, EPHB2, RARG, GJA8, PAX6, MYOC, COL4A1, RYR1, PXDN, ADAMTS17, RBP4, VSX1, BMP4, TSC1,
FAT4, B3GLCT, PITX2, CPAMD8, OCA2, PITRM1, IFT140, EYA1
